Set: dnmt3a
Species: Homo sapiens
Database: Harmonizome dataset GeneRIF Biological Term Annotations
Description: DNA (cytosine-5-)-methyltransferase 3 alpha. CpG methylation is an epigenetic modification that is important for embryonic development, imprinting, and X-chromosome inactivation. Studies in mice have demonstrated that DNA methylation is required for mammalian development. This gene encodes a DNA methyltransferase that is thought to function in de novo methylation, rather than maintenance methylation. The protein localizes to the cytoplasm and nucleus and its expression is developmentally regulated. Alternative splicing results in multiple transcript variants encoding different isoforms. [provided by RefSeq, Jul 2008] (NCBI Entrez Gene Database, 1788)
Set type: biological term
Association: gene-biological term associations from literature-supported statements describing functions of genes
Measurement: association by literature curation

Genes (45):
- AHCY (adenosylhomocysteinase)
- ASXL1 (ASXL transcriptional regulator 1)
- BTG2 (BTG anti-proliferation factor 2)
- CBL (Cbl proto-oncogene)
- CD70 (CD70 molecule)
- CDKN2A (cyclin dependent kinase inhibitor 2A)
- CDKN2B (cyclin dependent kinase inhibitor 2B)
- CXCR4 (C-X-C motif chemokine receptor 4)
- DNMT1 (DNA methyltransferase 1)
- DNMT3A (DNA methyltransferase 3 alpha)
- DNMT3B (DNA methyltransferase 3 beta)
- DNMT3L (DNA methyltransferase 3 like)
- EZH2 (enhancer of zeste 2 polycomb repressive complex 2 subunit)
- FLT3 (fms related receptor tyrosine kinase 3)
- GH1 (growth hormone 1)
- GLI1 (GLI family zinc finger 1)
- H4C14 (H4 clustered histone 14)
- IDH1 (isocitrate dehydrogenase (NADP(+)) 1)
- IDH2 (isocitrate dehydrogenase (NADP(+)) 2)
- JAK2 (Janus kinase 2)
- JUP (junction plakoglobin)
- KDM6A (lysine demethylase 6A)
- KIR2DL4 (killer cell immunoglobulin like receptor, two Ig domains and long cytoplasmic tail 4)
- MBD2 (methyl-CpG binding domain protein 2)
- MDM2 (MDM2 proto-oncogene)
- MIR143 (microRNA 143)
- MIR217 (microRNA 217)
- MIR29A (microRNA 29a)
- MIR29B1 (microRNA 29b-1)
- MYD88 (MYD88 innate immune signal transduction adaptor)
- NOTCH1 (notch receptor 1)
- NPM1 (nucleophosmin 1)
- POU5F1 (POU class 5 homeobox 1)
- PRF1 (perforin 1)
- PRMT5 (protein arginine methyltransferase 5)
- PTEN (phosphatase and tensin homolog)
- RUNX1 (RUNX family transcription factor 1)
- SALL3 (spalt like transcription factor 3)
- SETDB1 (SET domain bifurcated histone lysine methyltransferase 1)
- SF3B1 (splicing factor 3b subunit 1)
- SRSF2 (serine and arginine rich splicing factor 2)
- SUMO1 (small ubiquitin like modifier 1)
- TET2 (tet methylcytosine dioxygenase 2)
- TRDMT1 (tRNA aspartic acid methyltransferase 1)
- UHRF1 (ubiquitin like with PHD and ring finger domains 1)
